# KEGG_MEDICUS_REFERENCE_PTPRF_INTERACTIONS

Organism: Homo sapiens
Source: MSigDB 2026.2.Hs, KEGG MEDICUS pathways

Pathway Definition from KEGG: (HSPG,PTPRF/D/S,NGL1/3,SALM3/5) == PTPRF -> (PPFIA,CASKIN+CASK,TRIO). PTPRF interactions. Pathway ID: N01946. Pathway type: Reference. Pathway class: nt06546 IgSF CAM signaling.

Members (29):
- AGRN (agrin)
- CASK (calcium/calmodulin dependent serine protein kinase)
- CASKIN1 (CASK interacting protein 1)
- CASKIN2 (CASK interacting protein 2)
- COL15A1 (collagen type XV alpha 1 chain)
- COL18A1 (collagen type XVIII alpha 1 chain)
- GPC1 (glypican 1)
- GPC2 (glypican 2)
- GPC3 (glypican 3)
- GPC4 (glypican 4)
- GPC5 (glypican 5)
- GPC6 (glypican 6)
- HSPG2 (heparan sulfate proteoglycan 2)
- LRFN4 (leucine rich repeat and fibronectin type III domain containing 4)
- LRFN5 (leucine rich repeat and fibronectin type III domain containing 5)
- LRRC4B (leucine rich repeat containing 4B)
- LRRC4C (leucine rich repeat containing 4C)
- PPFIA1 (PPFI scaffold protein A1)
- PPFIA2 (PPFI scaffold protein A2)
- PPFIA3 (PPFI scaffold protein A3)
- PPFIA4 (PPFI scaffold protein A4)
- PTPRD (protein tyrosine phosphatase receptor type D)
- PTPRF (protein tyrosine phosphatase receptor type F)
- PTPRS (protein tyrosine phosphatase receptor type S)
- SDC1 (syndecan 1)
- SDC2 (syndecan 2)
- SDC3 (syndecan 3)
- SDC4 (syndecan 4)
- TRIO (trio Rho guanine nucleotide exchange factor)

Exact source: N01946
